distal arthrogryposis type 2B
Drosophila melanogaster, Alliance of Genome Resources disease annotations

A distal arthrogryposis characterized by contractures of the distal joints of the limbs, triangular face, downslanting palpebral fissures, small mouth, and high arched palate.

Identifier: DOID:0111599
Synonyms: arthrogryposis multiplex congenita, type 2B; DA2B; distal arthrogryposis multiplex congenita, type 2B; distal arthrogryposis multiplex congenita type II, with craniofacial abnormalities; Freeman-Sheldon syndrome variant; FSSV
Parent terms: is a Distal Arthrogryposis Type 2
Child terms with annotated genes: distal arthrogryposis type 2B1 (1); distal arthrogryposis type 2B2 (1); distal arthrogryposis type 2B3 (1)
Evidence codes: IEA electronic annotation

Associated genes (4):
- Mhc (Myosin heavy chain): implicated via orthology, IEA based on MYH3 (Hsa)
- Tm1 (Tropomyosin 1): implicated via orthology, IEA based on TPM2 (Hsa)
- Tm2 (Tropomyosin 2): implicated via orthology, IEA based on TPM2 (Hsa)
- up (upheld): implicated via orthology, IEA based on TNNT3 (Hsa)

Further genes annotated to more specific terms (1):
- wupA (wings up A)
